GO term: positive regulation of nuclear mRNA surveillance of meiosis-specific transcripts
Species: Candida albicans SC5314
Database: Gene Ontology annotations
Description: Any process that activates or increases the frequency, rate or extent of degradation of meiosis-specific nuclear transcribed transcripts during vegetative growth, by a mechanism that requires determinant of selective removal (DSR) sequences in the targeted mRNAs and involves a YTH family protein.
Identifier: GO:0120272
Synonyms: positive regulation of nuclear-transcribed mRNA catabolic process, meiosis-specific transcripts
Parent terms: is a positive regulation of mRNA catabolic process; is a regulation of nuclear mRNA surveillance of meiosis-specific transcripts
Regulates: positively regulates nuclear mRNA surveillance of meiosis-specific transcripts
Aspect: biological process
Evidence codes: IEA electronic annotation

Genes annotated directly (1):
- TOR1 (phosphatidylinositol kinase-related protein kinase): acts upstream of or within, IEA
